Organism: Homo sapiens
Source: Probes & Drugs

Targets (45):
- ABL1 (ABL proto-oncogene 1, non-receptor tyrosine kinase): biochemical pActivity 6.8
- ACVR1 (activin A receptor type 1): biochemical pActivity 7.0
- ALK (ALK receptor tyrosine kinase): biochemical pActivity 5.5
- AURKB (aurora kinase B): biochemical pActivity 6.3
- CAMK1D (calcium/calmodulin dependent protein kinase ID): biochemical pActivity 6.2
- CAMK2D (calcium/calmodulin dependent protein kinase II delta): biochemical pActivity 6.4
- CDK2 (cyclin dependent kinase 2): biochemical pActivity 6.7
- CDK5 (cyclin dependent kinase 5): biochemical pActivity 6.4
- CHEK1 (checkpoint kinase 1): biochemical pActivity 6.36
- CSNK1A1 (casein kinase 1 alpha 1): biochemical pActivity 6.6
- DAPK3 (death associated protein kinase 3): biochemical pActivity 6.3
- DYRK1A (dual specificity tyrosine phosphorylation regulated kinase 1A): biochemical pActivity 6.7
- DYRK1B (dual specificity tyrosine phosphorylation regulated kinase 1B): biochemical pActivity 6.0
- FYN (FYN proto-oncogene, Src family tyrosine kinase): biochemical pActivity 5.4
- GSK3A (glycogen synthase kinase 3 alpha): biochemical pActivity 6.2
- GSK3B (glycogen synthase kinase 3 beta): biochemical pActivity 6.0
- HIPK2 (homeodomain interacting protein kinase 2): biochemical pActivity 7.5
- IKBKE (inhibitor of nuclear factor kappa B kinase subunit epsilon): biochemical pActivity 5.6
- JAK2 (Janus kinase 2): biochemical pActivity 6.4
- JAK3 (Janus kinase 3): biochemical pActivity 6.6
- KDR (kinase insert domain receptor): biochemical pActivity 5.7
- LCK (LCK proto-oncogene, Src family tyrosine kinase): biochemical pActivity 5.5
- LRRK2 (leucine rich repeat kinase 2): biochemical pActivity 7.0
- LTK (leukocyte receptor tyrosine kinase): biochemical pActivity 6.0
- MAP2K1 (mitogen-activated protein kinase kinase 1): biochemical pActivity 7.6
- MAP2K2 (mitogen-activated protein kinase kinase 2): biochemical pActivity 7.4
- MAP4K2 (mitogen-activated protein kinase kinase kinase kinase 2): biochemical pActivity 6.9
- MAP4K5 (mitogen-activated protein kinase kinase kinase kinase 5): biochemical pActivity 8.4
- MINK1 (misshapen like kinase 1): biochemical pActivity 8.9
- MST1R (macrophage stimulating 1 receptor): biochemical pActivity 6.8
- PAK4 (p21 (RAC1) activated kinase 4): biochemical pActivity 6.0
- PIM1 (Pim-1 proto-oncogene, serine/threonine kinase): biochemical pActivity 7.5
- PKN2 (protein kinase N2): biochemical pActivity 6.5
- PRKAA1 (protein kinase AMP-activated catalytic subunit alpha 1): biochemical pActivity 6.6
- PRKACA (protein kinase cAMP-activated catalytic subunit alpha): biochemical pActivity 6.3
- PRKCQ (protein kinase C theta): biochemical pActivity 6.2
- PRKX (protein kinase cAMP-dependent X-linked catalytic subunit): biochemical pActivity 5.8
- RPS6KA3 (ribosomal protein S6 kinase A3): biochemical pActivity 6.5
- STK17A (serine/threonine kinase 17a): biochemical pActivity 8.1
- STK3 (serine/threonine kinase 3): biochemical pActivity 7.6
- SYK (spleen associated tyrosine kinase): biochemical pActivity 8.2
- TAOK1 (TAO kinase 1): biochemical pActivity 5.8
- TNK2 (tyrosine kinase non receptor 2): biochemical pActivity 5.8
- TYRO3 (TYRO3 protein tyrosine kinase): biochemical pActivity 5.7
- WEE1 (WEE1 G2 checkpoint kinase): biochemical pActivity 7.96

Compound: WEE1-IN-4
